Organism: Danio rerio
Source: Alliance of Genome Resources disease annotations
Evidence codes: IEA electronic annotation

Associated genes (2):
- pth1a (parathyroid hormone 1a): implicated via orthology, IEA based on PTH (Hsa)
- pth1b (parathyroid hormone 1b): implicated via orthology, IEA based on PTH (Hsa)

Further genes annotated to more specific terms (1):
- gcm2 (GCM transcription factor 2)

Disease: familial isolated hypoparathyroidism
A hypoparathyroidism characterized by by abnormal calcium metabolism causing hypocalcemia due to insufficient serum levels of bioactive parathormone (PTH), without other endocrine disorders or developmental defects.
Identifier: DOID:0111387
Synonyms: FIH
Parent terms: is a hypoparathyroidism
Child terms with annotated genes: familial isolated hypoparathyroidism 1 (2); familial isolated hypoparathyroidism 2 (1)
